Organism: Caenorhabditis elegans
Source: Alliance of Genome Resources disease annotations
Evidence codes: IEA electronic annotation; IMP mutant phenotype

Associated genes (1):
- pezo-1 (Piezo-type mechanosensitive ion channel component 1): implicated, IMP (av165) PMID:32490809; IMP (av240) PMID:32490809 | implicated via orthology, IEA based on PIEZO2 (Hsa)

Further genes annotated to more specific terms (3):
kcnl-4 kcnl-3 kcnl-1

Disease: dehydrated hereditary stomatocytosis
A hemolytic anemia characterized by altered intracellular cation content and cellular dehydration of erythocytes resulting in increased mean corpuscular hemoglobin concentrations and altered cell shapes.
Identifier: DOID:0111575
Synonyms: desiccytosis gardos; DHS; hereditary desiccytosis; hereditary xerocytosis; xerocytosis gardos
Parent terms: is a congenital hemolytic anemia
Child terms with annotated genes: dehydrated hereditary stomatocytosis 1 (1); dehydrated hereditary stomatocytosis 2 (3)
